# NMU

Organism: Homo sapiens
Source: miEAA, miRTarBase mature

microRNAs (2):
hsa-miR-192-5p hsa-miR-215-5p
